Set: 16373702-Table2b
Species: Homo sapiens
Database: Harmonizome dataset GeneSigDB Published Gene Signatures
Study: PMID:16373702
Link: http://genesigdb.org/genesigdb/signaturedetail.jsp?signatureId=16373702-Table2b
Set type: PubMedID
Association: gene-PubMedID associations by PubMedID of publication reporting gene signature
Measurement: association by data aggregation

Genes (16):
BCL2A1, CCL18, CCL5, CD79B, CORO1A, JCHAIN, LYZ, MAP4K1, NCF1, POU2AF1, PPP1R16B, PSMB8, PTPRCAP, RAC2, UBD, VNN1
